# TG(22:0/20:4(8Z,11Z,14Z,17Z)/22:6(4Z,7Z,10Z,13Z,16Z,19Z))

Organism: Homo sapiens
Source: Harmonizome dataset HMDB Metabolites of Enzymes
Set type: metabolite
Association: protein-metabolite associations by manual literature curation
Measurement: association by literature curation

Genes (34):
APOA1 APOA4 APOA5 APOB APOC3 APOE CD36 CEL CES1 CETP CPT1A CPT1B CPT2 DGAT1 DGAT2 LIPA LIPC LIPE LIPF LIPG LPL MGLL MOGAT1 MOGAT2 MOGAT3
MTTP P4HB PLB1 PNLIP PNLIPRP1 PNLIPRP2 PNPLA3 PNPLA4 SLC27A1

Link: http://www.hmdb.ca/metabolites/HMDB46904
